# T cell, Peritoneal fluid

Organism: Homo sapiens
Source: CellMarker 2.0
Tissue: Peritoneal fluid
Condition: normal

Marker genes (4):
- IL7R (interleukin 7 receptor): reported as CD127; experiment (PMID 31907005)
- KLRD1 (killer cell lectin like receptor D1): reported as CD94; experiment (PMID 31907005)
- KLRC1 (killer cell lectin like receptor C1): reported as NKG2A; experiment (PMID 31907005)
- CD3: experiment (PMID 31907005)

Cell Ontology: CL:0000084
Papers: Mass cytometry analysis reveals a distinct immune environment in peritoneal fluid in endometriosis: a characterisation study. BMC medicine 2020 (PMID 31907005)
